Organism: Candidozyma auris
Source: Gene Ontology annotations
Aspect: molecular function
Evidence codes: IEA electronic annotation

Genes annotated directly (1):
- B9J08_004734: enables, IEA

GO term: inositol-1,2,4,5-tetrakisphosphate 5-phosphatase activity
Catalysis of the reaction: 1D-myo-inositol 1,2,4,5-tetrakisphosphate + H2O = 1D-myo-inositol 1,2,4-trisphosphate + phosphate.
Identifier: GO:1990649
Parent terms: is a inositol tetrakisphosphate phosphatase activity
